46,XY sex reversal 10
Rattus norvegicus, Rat Genome Database disease ontology annotations

A 46 XY sex reversal characterized by an XY karyotype, phenotypically female genitalia and failure to develop secondary sexual characteristics at puberty including menstruation that has material basis in heterozygous deletion of a region upstream of the SOX9 gene on chromosome 17q24.

Identifier: DOID:0111775
Synonyms: chromosome 17q24 deletion syndrome; SRXY10
Parent terms: is a autosomal dominant disease; is a chromosomal deletion syndrome; is a 46,XY complete gonadal dysgenesis
Evidence codes: ISO sequence orthology

Genes annotated directly (1):
- Sox9 (SRY-box transcription factor 9): ISO from ClinVar; ISO from OMIM
